Organism: Homo sapiens
Source: Enrichr library Rummagene signatures
Set type: gene sets mined from supplementary tables of open-access papers
Resource: https://rummagene.com/

Labelled up (78):
DDX42 BRCA1 JARID2 BTG3 PHB1 RAD51C CLTC TMEM94 USP6 NUDT19 ESCO2 LIG1 BPTF NUP153 PSMD12 POLQ DCAF7 BLM TRIM37 DCTPP1 LACTB2 PTRH2 FANCI RFC4 ONECUT1
UBE2O SEC14L1 CHAF1B MDC1 RSAD1 UTP18 CERK JMJD6 PSPC1 COX11 NAT9 KIF23 NCAPG GNA13 AKAP1 ACOX1 E2F3 GTSE1 NEMP1 CLN6 USP32 INCENP MTMR4 BCL2 AMMECR1L
TACO1 UQCRFS1P1 COG1 PRPSAP1 MCM3 DONSON UNK USP36 MRPS7 CBX8 FANCD2 FIGNL1 CCDC47 YWHAH BRIP1 ATP5PO ATP5PF KPNA2 DYRK3 NDUFB3 GMNN RAD51 H2AZ1 KHSRP UQCRFS1
MTHFD1 PSMG1 ACADM

Set: PMC9545041-PCMR-35-517-s005.xlsx-WGCNA modules-Up Yellow
Study: PMC9545041
